Organism: Homo sapiens
Source: Harmonizome dataset HMDB Metabolites of Enzymes
Set type: metabolite
Association: protein-metabolite associations by manual literature curation
Measurement: association by literature curation

Genes (34):
APOA4 APOA5 CETP APOC3 MGLL MTTP CES1 LIPC CPT1A PNPLA4 LIPF LPL SLC27A1 LIPE LIPG APOA1 DGAT1 LIPA PNLIPRP2 CPT2 P4HB DGAT2 PLB1 PNPLA3 PNLIPRP1
APOB MOGAT1 MOGAT3 PNLIP CEL APOE CPT1B MOGAT2 CD36

Gene set: TG(24:1(15Z)/20:1(11Z)/20:2n6)
Link: http://www.hmdb.ca/metabolites/HMDB52096
